myopathy, myosin storage, autosomal recessive
Homo sapiens, GenCC gene-disease validity submissions

Identifier: MONDO:0009708

Genes (1):
- MYH7 (myosin heavy chain 7): moderate (autosomal recessive, Ambry Genetics); strong (autosomal recessive, Labcorp Genetics (formerly Invitae)) PMID:17372140 PMID:25666907; supportive (autosomal recessive, Orphanet) PMID:17372140
